Compound: methoxyflurane
Species: Homo sapiens
Database: DSigDB
Evidence: approved drug, PubChem bioassay activity

Targets (18):
- GABRB1 (gamma-aminobutyric acid type A receptor subunit beta1)
- GABRA6 (gamma-aminobutyric acid type A receptor subunit alpha6)
- GABRD (gamma-aminobutyric acid type A receptor subunit delta)
- GABRG3 (gamma-aminobutyric acid type A receptor subunit gamma3)
- GABRA4 (gamma-aminobutyric acid type A receptor subunit alpha4)
- GABRE (gamma-aminobutyric acid type A receptor subunit epsilon)
- GABRA3 (gamma-aminobutyric acid type A receptor subunit alpha3)
- GABRB3 (gamma-aminobutyric acid type A receptor subunit beta3)
- GLRB (glycine receptor beta)
- GABRP (gamma-aminobutyric acid type A receptor subunit pi)
- GABRG2 (gamma-aminobutyric acid type A receptor subunit gamma2)
- GLRA1 (glycine receptor alpha 1)
- GABRA1 (gamma-aminobutyric acid type A receptor subunit alpha1)
- GABRA5 (gamma-aminobutyric acid type A receptor subunit alpha5)
- GABRA2 (gamma-aminobutyric acid type A receptor subunit alpha2)
- GABRB2 (gamma-aminobutyric acid type A receptor subunit beta2)
- GABRQ (gamma-aminobutyric acid type A receptor subunit theta)
- GABRG1 (gamma-aminobutyric acid type A receptor subunit gamma1)
